PMC10055287-media-8.xlsx-Gene Sets-Das PAN Up
Homo sapiens, Enrichr library Rummagene signatures

Study: PMC10055287
Set type: gene sets mined from supplementary tables of open-access papers
Resource: https://rummagene.com/

Labelled up (89):
AEBP1, BAZ1A, BCL6, BTG1, C3, CEBPB, CEBPD, CFLAR, CHD9, CSF1R, CSRP1, CTSH, CTSS, CXCR4, DCLRE1C, DDIT4, EMP3, EZR, FAM107A, FBXW4, FCGR2A, FKBP5, FOXO4, GFAP, GJA1,
GRAMD2B, HCLS1, HNRNPF, IL10RA, ITGB2, ITPKB, ITPRID2, KANK1, KAT6A, KCNE4, LARP7, LRP4, MID1IP1, MS4A6A, MS4A6E, MSN, MT1X, MT2A, MXI1, NACC2, NFKBIA, PABPC1, PABPC3, PELI1, PLOD2,
PNISR, PTTG1IP, PXDC1, RNASET2, S100A10, S100A4, SASH1, SCIN, SERBP1, SERPINB6, SGK1, SIRT1, SLCO4A1, SORBS1, SPARC, SPEN, SRRM2, STAG1, SYNM, TBL1X, TBL1Y, TCF12, THOC2, TJP2, TLR5,
TMEM47, TOB1, TOB2, TRIM8, TRIP10, TRPS1, VCAN, VEZF1, WASF2, YBX1, ZBTB1, ZBTB16, ZBTB20, ZNF217
